Gene set: PMC6935105-40170 2019 206 MOESM9 ESM.xlsx-HIF1 Down VENN-359 Common Elements In HIF1 Peaks And HIF1 Down
Species: Homo sapiens
Database: Enrichr library Rummagene signatures
Study: PMC6935105
Set type: gene sets mined from supplementary tables of open-access papers
Resource: https://rummagene.com/

Labelled down (361):
PNO1, ATMIN, SERTAD3, CLTC, DEPDC1B, FANCI, ALKBH2, PARP2, AP4E1, SRI, SLC3A2, SYNCRIP, NME2P1, PTGES2, UBR7, PDCD2, MPHOSPH6, HMMR, LACTB2, DCUN1D5, SERBP1, ATAD3C, DHX35, DYNC2I2, PSMC4,
EEF1E1, SNF8, LMNB1, HSPD1, HAT1, SACK1D, PMM2, HSPE1, PINX1, MRPL3, PFDN2, KPNA1, ATP1A1, COCH, DHFR2, RPS24, NDUFAF2, WDR36, TFB2M, CDCA7, BARD1, ZNF775, RAN, CPAP, BUB3,
ELOB, CIP2A, CCDC86, ENOPH1, STRN4, NXT1, CKLF, DNAJC11, LCMT2, NUDT15, FAF1, NME1, EED, FUS, RRM2, HYOU1, TRMT6, TBCCD1, LCP1, SPR, LYAR, FASTKD3, PRICKLE4, DSG2, CCDC15,
BRPF1, CKAP2L, NIPA2, RABEPK, SIGMAR1, ICE2, MAK16, WDHD1, MAPKAPK5, FADS1, ZNF326, DLAT, MCM8, CNOT9, ZNF136, PMS1, UBE2Q1, THAP12, FANCE, CYP20A1, ATG5, RRP1B, H2BC11, FBXO22, MAP3K7,
CDCA3, CENPM, CEPT1, CLTB, UNG, RBM3, TDP1, SLC39A3, ATG4B, CD164, EDEM3, PPIA, ARPC1B, GGCX, NUF2, APIP, API5, LARS2, OTULIN, DNMT1, FBXO30, ATP5MG, NUFIP2, HNRNPA3, GSPT1,
RAD51C, FKBP5, NDFIP1, DPH3, RBBP8, CCT2, MRPS17, NDC80, MTCH2, AHCTF1, ZHX1, OSBPL3, GNB1L, CDR2, DUT, SDF2L1, ATP5MGL, GNB4, RAD54B, DCK, SOCS4, SLC25A15, PNRC2, HPS5, RHBDD2,
SUB1, EIF1AY, TP53RK, PPP1R8, NME1-NME2, WARS1, MRPS16, MRPL42, DNAJC10, NUS1, EIF5B, PTP4A1, ALG13, TFPT, SLC25A12, SNX19, SLBP, KYAT3, MAST2, CHEK2, EIF1AX, TARBP2, TPP2, GTPBP4, MTMR2,
MCM7, SNX5, WASHC4, POP5, PAQR3, RPL34, TIGD2, CDCA5, OGFOD1, NUP93, YARS2, CBLL2, TRAF4, DONSON, BLM, KCTD5, ANXA7, DDX31, MFSD1, DNA2, SRM, CHCHD3, NFS1, POLA1, KIF15,
TXNDC9, METTL13, VMA12, MIB1, NETO2, SNU13, CAV2, ASPM, SLC20A1, ATAD3B, ACSL3, ING3, BIRC5, COPS7B, AKAP1, SNX8, PLK4, LSM10, NOL11, LBR, DKC1, TDG, SLC39A7, EZH2, PKMYT1,
TUBA1A, GNG10, GALK2, NME2, CCT6A, DHX9, ELOVL1, AKIRIN1, DYNLT2B, RXYLT1, RANBP1, YARS1, MAD2L1, DRAM1, COMTD1, HNRNPF, IFRD1, GATC, NAE1, RFC2, SNRPE, VARS1, POLE2, COG2, DAZAP1,
SLC30A1, GFM1, FAM241A, AURKA, ECHDC1, PLEKHB2, CLPTM1, NUDT21, CLP1, DDX46, RCC1, DTNBP1, EARS2, NAPA, SS18, YWHAH, NIFK, SRP9, DHFR, POLR3K, UTP11, NUDT6, ARID2, U2AF1, TRMT11,
RWDD1, OSTM1, SLTM, DHX30, NCBP3, USP48, ERCC8, TMEM138, DHDDS, COMMD8, DNAJC24, ZNF281, USP1, PFKFB2, FAR1, LRRFIP2, MTMR12, WDR43, SLC35B4, TMEM165, CYP51A1, UBIAD1, PRPF38A, S100PBP, FBXO4,
TIMM8B, LCLAT1, DPH3P1, SEC22C, FIGNL1, RDH13, GALNT2, POGK, FBXO5, FAM3C, EID2, HMBS, EXOSC3, TRIM27, CBLL1, TIMM8A, CUTA, CHCHD1, PCGF6, UBA52, DDX18, ISOC1, ACTL6A, ADSS2, ABCD3,
PRPF4, SUSD6, SAAL1, LAP3, ALG14, SGO1, CHKA, SNAPC5, RAB31, CYCS, ATAD3A, MED27, RSAD1, MPHOSPH10, CIAPIN1, CDC42SE2, TSEN2, NOLC1, UCK2, HSPA13, N4BP2, SLC25A19, MDN1, FDPS, LAS1L,
BRIX1, TTK, ZNF689, ILF3, PSMG1, NUP35, COQ2, PHF20L1, FEN1, HPS1, METTL4
